Organism: Homo sapiens
Source: CellMarker 2.0
Tissue: Brain
Condition: normal

Marker genes (4):
- KCNJ6 (potassium inwardly rectifying channel subfamily J member 6): experiment (PMID 35077669)
- NR4A2 (nuclear receptor subfamily 4 group A member 2): experiment (PMID 35077669)
- PITX3 (paired like homeodomain 3): experiment (PMID 34459315)
- TH (tyrosine hydroxylase): experiment (PMID 35077669, 35262217)

Cell type: Dopaminergic neuron, Brain
Cell Ontology: CL:0000700
Papers: Cell Type-Specific Nuclei Markers: The Need for Human Brain Research to Go Nuclear. The Neuroscientist : a review journal bringing neurobiology, neurology and 2021 (PMID 34459315) | Midbrain organoids mimic early embryonic neurodevelopment and recapitulate LRRK2-p.Gly2019Ser-associated gene expression. American journal of human genetics 2022 (PMID 35077669) | Microglia integration into human midbrain organoids leads to increased neuronal maturation and functionality. Glia 2022 (PMID 35262217)
